microRNA set: RP4-561L24.3
Species: Homo sapiens
Database: miEAA, NPInter precursor

microRNAs (3):
hsa-mir-3615, hsa-mir-451a, hsa-mir-637
